Organism: Homo sapiens
Source: Enrichr library GeDiPNet 2023
Set type: genes associated with a disease
Resource: http://gedipnet.bicnirrh.res.in/

Genes (14):
- CASP3 (caspase 3)
- CAT (catalase)
- CHRM2 (cholinergic receptor muscarinic 2)
- GRM5 (glutamate metabotropic receptor 5)
- HGF (hepatocyte growth factor)
- INSR (insulin receptor)
- LEPR (leptin receptor)
- MME (membrane metalloendopeptidase)
- MMP2 (matrix metallopeptidase 2)
- MMP9 (matrix metallopeptidase 9)
- NTF3 (neurotrophin 3)
- SGK1 (serum/glucocorticoid regulated kinase 1)
- TGFB1 (transforming growth factor beta 1)
- TLR4 (toll like receptor 4)

Gene list: Symmetric Diabetic Proximal Motor Neuropathy
